Cystinuria
Rattus norvegicus, PathWhiz, Enrichment Map gene sets

Identifier: PW000700
Note: members projected from human orthologs

Genes (29):
Atp1a1, Atp1a2, Atp1a3, Atp1a4, Atp1b1, Atp1b2, Atp1b3, Clcnkb, Fxyd2, Nr3c2, Scnn1a, Scnn1b, Scnn1g, Slc12a1, Slc12a3, Slc12a6, Slc14a2, Slc1a1, Slc22a2, Slc22a6, Slc38a4, Slc3a1, Slc3a2, Slc6a20a, Slc7a5,
Slc7a6, Slc7a7, Slc7a8, Slc7a9
